StemCell_Sun05_38genes
Homo sapiens, GeneSigDB

Table 3. List of genes up-regulated in epithelial (STAV-AB) mesothelioma cells and down-regulated in the cells with a fibroblast-like (STAV-FCS) phenotype

Tissue: Stem Cell
Study organism: Human
Platform: affy_HC_G110
Source paper: PMID 16007577, Table31

Genes (37):
APEX1 APOE BMP4 CCNB1 CCND1 CD24P4 CDKN3 CENPA DAB2 EIF2S1 EIF5 H2AC18 HIF1A HSP90B1 IER3 IFI16 IFI27 IFITM1 IL18 IL1R1 KRT5 MCM7 MYCBP NFKBIA PCNA
PIGF PSMA3 PSMA4 PSME2 RARRES1 RARS1 RFC4 STMN1 TAF9 TM4SF1 UBE2C UBE2S
